Organism: Homo sapiens
Source: ChEA3 tissue library, cervix
Content: genes co-expressed with the factor in samples of this tissue

Co-expressed genes (300):
RP11-864G5.1, RP11-571F15.3, NACA2, MSNP1, MERTK, AC096664.1, YWHAEP5, RPL12P17, ASPHD2, AC007383.6, AC009302.2, RP11-118H4.1, RPS12P2, GS1-21A4.2, KRABD1, HRH4, RP11-302I18.1, RP11-732A19.1, L3MBTL4, CST7, AC009963.5, OOEP, RNF103-CHMP3, RPS15P5, DENND1C,
AGBL1, RP5-988G15.1, RP11-613M5.2, APOC4-APOC2, RPL12P14, RPS15AP25, RPL19P21, RP11-465N4.2, HLA-DQB1, HSPD1P1, CTB-1048E9.7, RP11-805L22.2, RP11-1072N2.2, RP11-62E14.2, RP11-52B19.1, TIMM8B, RGS19, RP11-1217F2.1, RPL19P20, RPL13P2, RTBDN, RPL34P6, RPL7AP11, AIRE, GABRA1,
POLE4, SPINK2, ZMYND15, RPL7AP60, AP000568.2, RP11-466F5.9, RPL4P3, CYTL1, SCTR, RP11-288E14.2, TREX2, RP11-333A23.2, AC007969.5, FRG2B, COX20P1, RP3-417G15.1, RPS15AP24, RPL26P35, RP11-591L14.1, RPL9P28, TLX1, DEGS2, TRIM62, ZNF534, RPLP1P13,
RPL8P2, RPS8P10, RP11-983G14.3, RP11-395C3.1, RP11-147K6.1, RP1-228H13.2, RP11-701I24.1, YWHAZP2, AC006335.11, RP11-51L5.2, RPL21P71, TRAV27, PRICKLE4, RP11-781E19.1, UBA52P3, HNRNPCP8, NRBF2P1, RPL17P25, RP11-696L21.2, TERF1P4, RPS23P3, TERF1P3, AP000641.1, RPL35AP19, TERF1P1,
RP11-7G12.1, CTD-2651B20.2, UBE3AP2, HMGB2P1, RP11-310A13.2, RP11-366M4.1, HMGB1P29, RP11-112N19.1, RPS3AP35, RPS17P13, THYN1, CHORDC2P, RPL5P5, RP11-297B17.2, RP13-383K5.4, NPM1P12, RP11-478B9.2, FAM120A2P, AC093166.1, RP1-313L4.4, RP11-288G3.3, RP11-757G14.3, RPS3AP4, RP11-235D19.2, RP11-543B16.1,
RPL21P12, RPL35AP26, ZNF723, AP000343.1, SLC7A13, RP11-69M1.3, RPL10L, RP11-478H16.1, RP11-864J10.2, NLRC4, ARPC3P2, RPL5P8, CTD-2370N5.3, TCHP, MT1F, RPL21P17, ZNF728, AC013429.4, RP11-336N8.3, SRRM1P3, RPS15AP1, RP11-729L2.2, ASB15, AC093107.7, RP11-134F2.7,
RP11-80I15.1, CTD-2248H3.1, RPL21P133, RNASE1, RP11-32B5.1, RPL7P12, RP11-311P8.2, RPL37P23, NPM1P21, HSPD1P5, AC008753.3, RNF25, RPL7P33, C16orf86, AC010677.5, RP11-1109M24.13, MTATP8P1, AC073264.10, SLC67A1-AS, RPL7AP58, TRGV8, FRG2, RASSF4, RP11-490K7.1, NDUFB5P1,
RP11-85G20.1, TNFRSF17, RP11-163E9.2, RHOXF2, RP5-1107A17.2, VENTXP4, ADA, CENPCP1, FMO1, HMGN2P6, AC007365.4, PPP1R7, RP11-452K12.6, AC005262.4, SULT1E1, RPL6P25, RPL21P120, THUMPD2, HLA-DRB5, PON1, COPS9, RNF34, RP4-641G12.4, RPL35P4, ZNF613,
RBP7, SNX29P1, RP11-39C10.1, TMEM176B, ANAPC11, BTN2A3P, FCGR1CP, RP11-294O2.1, FDX2, AP1B1P1, PIPSL, RP11-524O24.2, TERF1P5, AC068657.2, APH1B, GPR26, HSP90AA4P, STMND1, ERICH1, SHCBP1L, TRIM63, NACA4P, RPL17P43, AC009413.2, BOLA2,
ADGRE1, RPL12P16, AL078584.1, RPS3AP12, RPL17-C18orf32, NAT16, RP11-480N24.4, TREM2, RPL13AP3, PYM1, ZHX1-C8orf76, RPL30P5, RP3-507I15.1, WNK3, RPS4XP18, YWHAZP5, RP11-120J4.1, NDUFB6, RNF111, TERF1, NECAB2, TEFM, TXNDC17, CSTB, ACOT13,
TBX4, RPL35P3, RPS23P2, FMO3, MIF4GD, RNASEK-C17orf49, SCG5, F2RL2, NKG7, AP002381.2, RPS6P16, NDUFC2-KCTD14, RPL21P66, MTND6P4, RP11-690D19.1, ZNF425, G6PC2, AC074117.13, DLEU7, CBLN2, KRT18P59, RPS7P4, ACOX3, RP11-296A18.5, ZNF559-ZNF177,
RPL15P3, RP11-313P13.4, IGFLR1, C19orf38, RP11-229A12.2, TPM3P7, RPL9P32, ZNF684, SNX11, RPS4XP11, RANGRF, RPL34P31, ANKRD19P, AF224669.3, SWSAP1, RPL7P13, CTD-2510F5.6, RPS4XP14, ADAM3A, RPL21P65, WDR83, IBSP, HNRNPA1P35, CNTD1, RPS19P1

Transcription factor: DPF1 (double PHD fingers 1)
